Organism: Homo sapiens
Source: Harmonizome dataset Allen Brain Atlas Adult Human Brain Tissue Gene Expression Profiles
Set type: tissue
Association: gene-tissue associations by differential expression of gene across tissues
Measurement: gene expression by microarray

High expression (1640):
PF4, BLTP3A, CLEC16A, WDR59, HAS1, ZBTB9, FAM187B, LOC729839, ZNF607, GTPBP10, LINC00442, UTP14A, NACC1, PRDM15, ROPN1B, GPN1, OR14A16, FOXD4, SLC16A3, SKP1, OR8S1, SNAP29, FAM199X, RBM34, TMEM119,
OR52N4, EFCAB3, TTPA, IFT52, PLEKHG7, DSTNP3, FAM95B1, C18ORF21, TMA7, XIRP2, GAL3ST2, MAP1LC3B, CHMP5, HDAC2, SLC35E4, MRPS33, TTTY3B, UBE2V2, CHAC2, FAM91A1, TEKTL1, LOC126170, TASOR2, LOC644135, ZNF157,
ASB18, VSTM5, LRRC72, ZNF181, LOC729141, TSPYL4, TP53, DUS3L, TCP10L3, SELE, RPL23AP53, RDH11, PRDM6, FIP1L1, INTS5, ZNF229, XRCC5, RCC1, SERF1B, MTRES1, OSTCP2, ZNF225, POMP, CLEC10A, DCUN1D1,
KCNC4, FBXO30, SOX7, ZNF425, RWDD3, CISD2, TAF5L, STRN3, HROB, CCDC177, RAB6C, USP6NL, MRPL42P5, SLFNL1, USP46-DT, DENND10, MB, EIF2AK2, C16orf78, MYORG, TKT, COMP, SYS1, SRP72, MTERF3,
PSMA3, NANP, SHLD2, QRSL1, CD99P1, RAB3GAP2, LOC100129361, TOR1AIP2, HIF1A, OTUD1, GAPDH, EEF1E1, UBA6, KIF7, SLC39A9, PPP2R5A, ARHGAP19, VAX2, SNX12, STX17-AS1, FLVCR1, MMP7, ABAT, SNRPC, NKIRAS1,
PRODH2, BICD2, NOBOX, TMEM213, TMC5, GATA4, TFE3, GFM1, CDC27, TAS2R13, TMED7, PFDN4, HLTF, CPN1, NKPD1, SPAST, TATDN3, ADRA2A, MRPL42, TBXAS1, C1QBP, CSHL1, ZNF155, GPATCH2L, RAB10,
DYRK1A, GRHL3, NAA25, ACTBL2, TBX6, ATP5F1C, WDR75, DBH, THUMPD3, DPY30, GTF2H3, PPM1K, DYNLRB1, SLC25A16, GPX2, INTS2, OR4F21, TOP1P2, APOOL, TMEM126B, CDC50A, SH3BGRL, BCL2, EIF3M, MAOA,
DMGDH, PSMD13, MFSD8, C15orf40, SPANXB1, EPB41L4A-AS2, MAGEA8, ARMCX4, MTARC1, ZNF267, ZNF92, ATG12, HACD3, CEP19, BAALC, DCBLD2, DLL4, CEBPZ, MAP1LC3BP1, RAB9B, FAM194C, LCOR, AMFR, ABRAXAS2, TYSND1,
INSYN2B, PTGES3, TMEM135, PARD6G, RALBP1, LYRM2, LOC100288788, PRDM16, RPAP3, RPEL1, GTPBP4, CUL5, RAB1A, FXN, PTCD2, TNPO1, PHYH, ZNF66, CHD6, ZNF774, GATC, SHE, ZNF35, WASHC2A, UBXN2A,
CYB561, ICMT-DT, TMEM97, PRMT6, DHFR, OTC, RIOX1, LOC342541, POLR2C, ATL1, CHORDC1, SLC12A1, GSTM1, WBP1L, SUGT1P1, NT5E, MPZL1, RND3, CEPT1, DDX6, HIGD2B, MATR3, CBX1, LEFTY2, SSB,
PSPH, GPAM, EIF4EBP2, EIF1B, INPP5F, TRIM16L, ENKUR, KPNB1, ITIH1, PSG7, PPIAP26, AIG1, SUGT1, SLC39A11, NFYB, TINAGL1, RAVER1, ZNF217, KRABD5, AGL, BNIP1, NMD3, GJD4, EIF4G2, MRPS10,
CMAHP, SCRN1, BPGM, SDE2, NMNAT1, VMAC, CHRNA3, UGT2B15, SYCE1L, HMBOX1, WDR89, SFTPB, CD38, GALNT3, MAP1B, OR2M4, OR1L4, CKAP4, H4C9, MTAP, ZNF788P, ANKRD31, NEDD4, FXYD3, PMP2,
GART, HSPE1P7, HARBI1, SLC3A1, SRSF6, SSR3, ZNF880, EXOC5, RAB2A, GPALPP1, RAB30, BLOC1S5, LLPH, CHRND, APBA1, EQTN, LOC649305, GSTM2P1, TCEAL7, LOC100132240, P4HA1, GUF1, PEX12, PCYOX1, HOOK3,
LOC100294362, PSMC5, SPTLC1, TBC1D22A-AS1, RABL3, DHFR2, USP14, DENR, KIF2A, ZNF443, KIAA0825, ETFBKMT, VAMP4, FGF13, SLC6A15, C6orf62, ARL1, TCEAL1, EXOC6B, HNRNPAB, CHURC1, HGSNAT, GBP6, PDCD10, LOC728024,
EGLN3, SPATA24, FAM167A-AS1, G3BP2, SPRYD7, SNAPC1, NUTM2D, CRYZ, NOS1, ABCA17P, SYNRG, TMEM14C, F13A1, PHF11, EID3, FZD2, CANT1, HIBCH, NDUFAF6, PRPF40B, ZNF257, SC5D, PARP3, PIN4P1, NCKAP1L,
TMCO1, DMAC1, ATP6V1D, PCDH18, ZNF208, DNAJC9, SLC6A11, ALK, NDUFS4, DBT, PBDC1, CLVS1, ARL8B, MLH3, AP5S1, SLC6A10P, DMAC2L, ASS1, KIF21A, PGBD2, FBH1, LINC02249, LURAP1, CSMD2, ASNSD1,
SDK2, PWAR5, IMPDH2, ZNF367, H2AB1, TCEAL4, XPOT, GLRA2, EBAG9, C9orf43, PAK1IP1, ST13P2, RNF20, NPBWR1, AK4, MRPL1, LOC389842, EIF3H, FNDC3B, GABRG2, ACBD3, VPS8, RUVBL1, ST13, GJA1,
SUGCT, ZNF714, ADGRL3, MFN2, SYNPO2L, MKI67, SEC24B, DSTYK, CBL, SLC9B1, GRIN2D, DNAJC5, ZBTB43, PSG11, BCAM, YIPF5, TRIOBP, PSMA4, NTF4, PHKA1, VWC2L, ACSS3, ZNF701, PPP1R3B, LRPPRC,
ZXDA, MIR99AHG, SRPK2, FYTTD1, GPRASP2, RFK, GPX5, PAFAH1B1, FKBP9P1, LIN54, LINC00652, WASHC2C, MORC1, LACTB, YWHAEP5, C4orf36, SPATS2L, ZNF138, LRIG2, TMIE, ACAD10, PRKAR2A, SEPTIN14, TMED2, GABRE,
SYT11, LPIN1, GLUD1, CCDC196, IFI27, SRD5A2, RNF19B, TMEM167A, MIR100HG, LYPD2, NTN1, LOC729313, ZBTB49, HORMAD1, GLRX3, SULT1C4, DDA1, DDC, MALL, LOC401131, PXDN, EXOSC6, GLOD4, MCC, LOC727803,
GRAP, ZNF610, GTF2IRD1, MRPL30, RAP1A, SERAC1, GPX7, MIPOL1, TFDP3, ETFRF1, PSMD10, MPHOSPH10, TRIM61, LOC643997, LOC100130811, RGPD4, LOC642852, NSDHL, FRAT1, CT45A6, PNPLA8, AK3, FLJ37035, ZNF853, GJB6,
ZNF675, RAB22A, MRPS17, NDUFAF2, TANK, PRELID3A, SEMA6D, BMPR2, SLC31A1, SPATA4, EN1, OR5AP2, GOLPH3, LOC283861, PLCXD3, DIPK1A, NKAPL, CPZ, ACTL6A, CABP2, DOK2, GPR75, ITM2B, UBE4A, ZCCHC17,
TRPS1, SLC40A1, TAF8, CCDC73, CMAS, SPARC, NAP1L3, FN3K, ITGB8, GLUD2, SCOC, TSLIG2, ACSBG1, PFN4, INSIG1, GPR39, NAMPT, NIPSNAP2, P4HA2, CYB5B, SERPINE2, DUS4L, MRPL50, LASP1, ACADM,
ATG14, LMNB2, ZNF480, CEP350, CDKN2AIP, MN1, LOC441666, AMIGO2, ZMAT3, BIRC2, CIB2, ZNF790, ZNF43, COX4I2, HEATR5B, ANXA2P3, ZMYM4, ZNF766, DARS1, ZNF624, LINC00471, LOC100130093, METTL18, RBBP4P1, RTL1,
TAF1, KRT6C, SGSM1, R3HDML, BRAP, TMEM267, SLC7A10, FAM151A, BTBD8, UPB1, WRN, SUCO, OSTC, GLIPR1L2, ZNHIT6, MTHFD2L, TDRD5, ARL17B, INTS12, ZNF396, C9orf85, PLN, KRTAP10-7, EVI5, TRIM38,
LOC644422, OR6C74, SLC50A1, VPS35, LRP8, HSP90AA1, CBARP, MCFD2, ARSF, THRSP, TMEM87B, CDC37L1, DRC8, FLYWCH2, ATP1B2, HEATR1, CAPZA1, MRRF, TTF2, FNDC9, SEPSECS, RAB3B, DDX59, LINC00310, P2RY4,
LOC400750, C2orf72, INCA1, MRO, GABRA3, CDH20, CCDC116, KRTAP5-4, DNTTIP2, GOLPH3L, RMDN1, IL21R, LOC389831, FAM13B, PCNP, PPIAL4A, USP33, OXTR, FAT1, MRPL35, GUCY1B1, ASAH1, LDHB, NUTF2, MGST1,
SEPHS1P4, ADIG, PANK3, BAG2, GCNT2, ECE2, EPS8, NPEPPS, NPAS3, ATXN10, NUP62CL, GAPDHS, TMED5, SNX19, ZNF56P, POGLUT1, MTREX, ZNF778, TUBB2B, ATP7A, HADHB, OR1I1, COPB2, IFT70A, ZDHHC6,
CCNI2, GTPBP8, SANBR, ABITRAM, RSPO4, RAB14, RAB39B, PRLHR, STARD3NL, TRIL, STX17, ZNF740, RGL1, JAK3, NSMCE2, ITGB3, HOXB13, RCVRN, TCP11L1, ERAP1, GABRQ, POGLUT3, CELF6, ARHGAP11B, ZNF69,
IPO7, MAPK8, PIGP, LOC442293, STEEP1, LOC100128416, CSAG3, EDNRB, PHLPP2, BCAP29, OGFR, SEPTIN6, TAB2, CINP, NDUFA5, SLC18A2, UBE4B, USP5, C5orf22, TPH2, CHODL, SMAD6, LARP7, DEPTOR, TGFB2,
POM121L4P, HMGA2, MT1M, VDR, CTAGE6, RAB11B, ME1, HSD17B12, SNX5, RBMS1, PDLIM5, TBCA, DUSP8P1, ZNF285, AGPAT5, RRAGC, CREBRF, ZNF107, FAM162A, UEVLD, CYP3A4, DDX11, AFAP1-AS1, UBE2E1, CEP104,
OAT, CLIC3, DNAJC13, STMN2, CXCL8, KIAA0586, RPS6KA2, IRAK1, STYXL1, JAKMIP2, ZFYVE27, ANO10, RECQL, EPB42, CDC16, FTO, SGCB, CREB3L1, TMEM69, PALS1, GNS, DTL, SPANXN2, ADK, CIBAR2,
MACC1, RLIM, ZNF114, CBX2, ZNF732, CCNG1, PDZD11, OR6M1, DEPDC1B, PPARA, PPP1R36, SRP54, KDSR, ZNF512, AP1G1, WBP11, SNTB1, RPL24, TRIP12, GPC6, DUX4L3, DBX2, ACOT13, POU3F2, REEP1,
TP53RK, MT2A, LOC728613, TAF12, FAM124B, OCIAD1, NOP56P2, LOC100132306, GLI4, LRRC43, TMEM14A, LYPLAL1, LOC100132831, POLR3D, UCP3, LIM2, UBQLNL, RNASEL, TTBK2, COX16, KRTAP5-9, XPR1, ZNF37A, TFB1M, TRAM1,
MRPL19, PPP2CB, RNASEH1, DNAJA4, H2AC20, PGAM1P8, DAP3, TMEM35A, NALF1, CILP, NUDT13, KICS2, CXCL11, ZNF737, CHPT1, ZNF117, RHCG, ZNF16, LOC391722, MAGEB16, CHP1, ACTR2, PDZRN4, PHF6, MTM1,
FAM30A, ATF6, STXBP4, ZNF763, GSTA5, TTC1, LOC100294033, LOC643387, RIPOR3, CHEK1, KIAA1958, ACBD5, NLGN4Y, EEA1, OTOS, PCYOX1L, NAP1L1, AZI2, ZNF221, ZNF658, DCPH1, POLR2J2, EXOSC3, POLR3E, SMG9,
ZNF614, ATP5PB, HSPD1, ELOVL6, RASA1, POLR2J, CCDC125, FNDC3A, SLC25A21, ZNF252P, TEDAR, RCAN1, ZNF319, RWDD2A, BBS4, ACLY, ZCCHC10, PAPOLA, KCNJ4, FERMT2, ZBED1, SMARCA2, CEBPE, FRMD3, ACTR6,
NEDD1, FXR1, MLEC, KPNA4, MKLN1, XIAP, LCE1E, ZNF85, EGFR, DR1, NGRN, ZNF623, ANKRD36BP2, NSUN4, TM9SF3, CCDC158, UBE2NL, ATP1B1, ZNF736, ST13P18, LRRC27, CWC15, LINC01249, DIPK1C, CPXM2,
GAS2L2, KYAT3, GPRASP3, MCF2L-AS1, GDAP1, FLJ30901, RAB7A, DKFZP434A062, SLC15A2, NOP14-AS1, CDKL2, ZNF280A, EXOC1, PHYHIPL, MT1E, STK17A, RAB8A, CCDC170, PIK3CA, TRIT1, LOC131055, TOM1L1, CCDC14, LYLDT1, SOD2,
NUDT12, SYNE3, ASPN, NKX2-8, MARK1, TMPRSS3, ZNF829, CDX1, ABCA4, FCMR, CALM2, RIT1, OCLN, RAB8B, DDX19A, PGGT1B, LAMA4, MBOAT2, POM121C, CENPE, BNIP3, RIPK1, CLCN6, LOC730110, BLOC1S6,
WDR70, ACP6, TH, COX6C, FAM161B, LUZP2, FABP5P3, MACF1, IKZF5, CD200R1, CRNKL1, ARL13B, CNIH1, NOP58, RNF135, HSFY1, UBQLN1, ZNF676, PLEKHA8P1, LOC100133211, KXD1, ZNF962P, SETP10, CETN4P, CAVIN4,
KIFBP, ETNPPL, UTF1, SLC2A12, MAP3K20, KIF26B, SCUBE1, CEP43, TGFBR3, EIF1AY, ERI1, H3C2, SMOX, LOC100287852, GLIS2, ST3GAL6, TMEM201, HMGCS1, LIN52, CC2D2A, LNP1, ELOVL5, CCNC, MORF4L2, HNRNPCL1,
COA5, TRNT1, RHBDD1, SLC34A3, METTL15, LOC100130691, ZNF160, DDX52, CPS1-IT1, MAGEB2, PUM1, RPS6KA6, BMPR1B, PLOD2, ACSL3, TNKS, FAM133A, ELMOD2, PRKCI, PKD2L2, SLC28A1, HSPA4L, ARID4A, ZC2HC1A, TXNRD1,
ATP13A5, OTUD6B, LEPR, USP9X, S100A14, MECOM, FUNDC2, MAFA, PHETA1, UBTD1, AMOT, SKIC3, TMSB4Y, PEG3, TMEM88, MSANTD4, LOC729887, PUS10, CCDC127, COPS2, PIBF1, WDR43, ZNF99, RAMP3, EIF4BP3,
THAP8, TXNDC5, KDM7A-DT, HMGB3P24, SMC4, ZNF733P, TMEM129, ZFP69, SMIM14, TBC1D10A, ACR, CBR4, MYOM1, LOC100132304, CERT1, F2RL1, SLC25A36, RPS24, ZNF542P, WHRN, RBBP8NL, CCDC157, SH3BGR, FKBP4, ANKRD13C-DT,
ZSWIM6, RNF185, PSMC1P4, PDGFRA, CCDC185, ATE1, RFX1, CHRFAM7A, DBX1, LBX2, GEN1, STX18, KPRP, BROX, MGC72080, SACM1L, PDIA3P1, CDC42, UFM1, SNX16, RAB2B, MECP2, MMP21, ZNF680, PGAM4,
HMGB3P22, CRABP1, DUSP13B, QSOX1, PES1, ZC3HAV1, TBXT, SLC25A3, SH3TC1, CCNA1, TMSB4XP8, SRP14, PGRMC1, NUCB1, CNOT1, CD8A, ZNF19, ADM2, HMGB3P30, BBS5, RAMP2, CDKN3, CIRBP-AS1, EFNA4, FABP5,
LOC401242, TRIM36, BEX1, SDC4, HMGB3P1, ANOS1, C19orf53, ASAP2, ARPIN, NUDT21, GHR, PRXL2A, SNCG, SBDS, BCAS4, DYRK3, ZNF813, ECE1, CDR1, AHCYL1, BTNL8, FAM168A, PPP1R3C, VAT1, KBTBD6,
SLC7A11, CAPRIN1, ACSL4, ARL2BP, IL2RB, ADCY8, SLC67A1-AS, LDHC, ATP6V0E1, STX7, HPSE2, FAM74A1, DRC12, CENPC, LOC732272, ART5, QNG1, LACTB2, ZNF812P, ELAVL2, SLC30A9, ZNF799, UBL4B, TGM2, PIK3R6,
SMIM10L2B, OR52E8, CIMIP2A, PRDX3, ARHGAP24, LRRC3, GOLGA8EP, ZNF100, ZNF626, MAP3K1, RNF38, WDR44, LOC100287728, PSMD12, PHLPP1, SCO1, CDC14A, PRTG, LINC01144, NEK7, CLRN2, HBP1, SPEF1, TIMCCP1, IRAK4,
ZCRB1, TOR1A, MEIG1, MTTP, LPO, ZNF268, FAIM, HELZ, RFPL3S, CDK11B, DMXL2, AQP7P1, RFX2, TXNDC9, SRPX2, CAP1, MOV10L1, LGR5, AP1S2, RPS15A, OR6N1, IRF2, HAUS6, GLYATL2, SUPT16H,
SLC1A4, NLRP6, LSS, ABCG1, TOR1AIP1, C18orf32, NAA30, MINAR2, POFUT3, NDUFA1, CDC42EP1, NID2, PRKACB, DAAM1, PDGFD, SGO2, HSF1, ATP6V1G1, ALG13, MUSK, ABHD3, ROCK1, KCTD20, IFT88, IFT74,
BACH1, WBP11P1, SDC2, WDR49, RRP7A, ARL6IP1, TUBB8, EID1, TAX1BP1, PRR15, CABP5, MTA3, RHBDD2, OSTCP1, UNC13D, TNC, ATMIN, CD79A, HENMT1, SLC19A3, PON3, MFSD1, SLC10A4, RASL12, ZNF728,
DDX10, INTS1, HCRTR1, STARD4, ZSCAN30, FAM43B, SLC14A1, PPIP5K2, AASDHPPT, TOM1, DDX50, TMCC1, LTB4R, GTF2H1, ATAD1, LMBR1, LOC100130746, ACACB, ZNF277, TMEM150C, PSME1, CYP21A2, ASPH, ZNF230, RBM12B,
NEIL2, SLC6A4, EP400P1, ADCYAP1R1, NOL10, TAC1, FPGT, LRRC8A, LOC100129104, SIGLEC5, TMTC1, CAPZA2, ZNF565, KAT2B, LOC390760, DNAAF9, RBBP5, SLC67A2, ACTG2, L1CAM, MAMLD1, SPCS1, IFNAR1, EAF2, SLC5A3,
GUSBP1, ZNF510, NBDY, CHMP2B, TTC27, MEAF6, LIAS, TAF4B, ZNF420, IGSF5, CMYA5, SSBP2, LOC646517, SUN3, OTUD4, USP29, SPX, UBA5, TMTC3, RHO, GNAS, DPH5, IRX4, MYL7, POLR2A,
H3C10, RAB3IL1, LINC01556, ABHD1, ZNF639, SWT1, FAM161A, BKGD, SOWAHC, BBOX1, LSM5, ZFP69B, THAP5, ZNF492, TMEFF1, BICRA, EFNA2, PFKFB4, WDR1, APP, ZNF479, PLXNA3, UBA3, HIPK3, ADAM20,
CRBN, UNC5B-AS1, TADA1, UBIAD1, ZNF471, SEZ6, AMD1, SCGB1A1, NBPF3, CPLANE2, OGDH, C10orf88, FTH1P20, ATP1B4, CCNT2, SPOCK2, NKAP, SLC7A14, TCEAL2, LDHA, NAP1L5, ZNF835, TMEM220, FAM216B, GRPEL1,
VSX1, NACAD, KCNN3, KCNK17, KIF20A, PIPOX, TASOR, ODR4, TCEANC2, RAB4A, PPP1R2, MTMR6, LOC79160, FIG4, HSPA1L, CHMP7, DYNLL1, AJM1, PEX3, S100A6, SERPINA6, C1S, TNNI1, SPATA25, MT1B,
BCAR3, MMUT, TERF2IP, BTN2A1, UBE2Q2, FAM218A, YWHAG, MTARC2, TLK2, HSDL2, MAPT-AS1, MAGEC2, MEIS2, TAF1B, ZNF284, ANKRD52, PPP2R5E, MED29, SMARCA1, MRPS28, SYNJ1, DHX40, CHD2, KSR1, RAB21,
TMEM43, UHMK1, MIR9-1HG, LPIN3, C7orf57, ZNF730, RNF217, ST7-OT3, ENTREP1, SLC20A2, DYNC1LI1, PFN2, ANKRD17, HASPIN, C9orf153, GSPT2, WDTC1, PMS2P1, TMEM17, METTL2A, SPRR1B, CSRNP3, PLEK, H2AC17, ASAP3,
RLIMP3, ACBD7, AVP, TARS3, GCH1, LOC647030, LRFN5, MAPK6, CAST, CCDC150, RAB3C, NAA50, TMEM65, CCNT1, NAT1, DBI, BTN3A2, SERPINB2, CHRNA7, USP38, WASHC4, BPNT2, GPD2, CFL1, IPO8,
VPS4B, GTF2B, LOC389705, RAN, CLN6, SNRPCP2, P2RY1, WNT3, SV2C, ZNF283, HCG18, FNBP1L, ZNF718, GKN1, ERMAP, CHIC1, ZNF407-AS1, PAWR, CAPZB, SLIRP, GPATCH11, TRIM23, LGR4, LEPROT, SNAPC5,
FOXD2, KRTAP20-1, LOC100272217, TMEM171, HMGB1P16, AP3S2, FOXO4, DNAL1, NFIL3, LOC729088, PNRC2, GATA3, DACH2, AQP4, MRPL52, VCP, KCNJ16, MT1L, ZDHHC19, ARHGAP31, LRCH4, LUM, STRADA, ZNF726, CD300LB,
ATP1A2, LOC284926, SULF1, DSTN, TOM1L2, SARAF, MASP1, PPIL1, DST, ABCA10, SLC22A7, CCL17, SNX2, PAPSS1, SPRING1, CXCL3, DCAF13, BZW1, MFSD6, ARPC3P3, DNAAF8, SET, ZSCAN21, UBR1, ARRB1,
CYGB, CYB5D1, IRAG1, PSMA7, KLHL12, UTP25, CLEC1A, SLC51B, ARFIP1, LOC646050, RSPRY1, ITGAD, HEY2, FKBP15, ARMCX1

Gene list: midbrain reticular formation, left
